Cell type: Pituicyte, Pituitary
Species: Homo sapiens
Database: CellMarker 2.0
Cell Ontology: CL:0000645
Papers: Genetic and epigenetic characterization of posterior pituitary tumors. Acta neuropathologica 2021 (PMID 34661724)
Tissue: Pituitary
Condition: normal

Marker genes (1):
- NKX2-1 (NK2 homeobox 1): reported as TTF-1; review (PMID 34661724)
